Gene set: PMC5731705-pone.0189664.s004.xlsx-DN Vs Null-GO 0005657
Species: Homo sapiens
Database: Enrichr library Rummagene signatures
Study: PMC5731705
Set type: gene sets mined from supplementary tables of open-access papers
Resource: https://rummagene.com/

Labelled down (23):
RFC3, DNMT1, RPA2, POLD1, POLE2, TONSL, MCM10, CDC45, PRIM1, UHRF1, POLD3, TIPIN, GINS2, RFC2, RPA1, POLE3, MMS22L, PCNA, MCM3, PRIM2, GINS4, POLA2, POLA1
